# P11.pp

Organism: Caenorhabditis elegans
Source: WormBase anatomy annotations

post-embryonic cell of pedigree P11.pp, only present in male animals.

Genes expressed here (3):
- cog-1 (Homeobox domain-containing protein): WBPaper00005610
- lin-17 (Frizzled-4): WBPaper00002543; WBPaper00045644
- mab-5 (Homeobox protein mab-5): WBPaper00001798

Identifier: WBbt:0007822
Parent terms: is a male-specific; is a post-embryonic cell
